GO term: voltage-gated chloride channel activity
Species: Candida albicans SC5314
Database: Gene Ontology annotations
Description: Enables the transmembrane transfer of a chloride ion by a voltage-gated channel. A voltage-gated channel is a channel whose open state is dependent on the voltage across the membrane in which it is embedded.
Identifier: GO:0005247
Synonyms: voltage gated chloride channel activity; voltage-dependent chloride channel activity
Parent terms: is a chloride channel activity; is a voltage-gated monoatomic anion channel activity
Aspect: molecular function
Evidence codes: IBA biological aspect of ancestor; IEA electronic annotation

Genes annotated directly (3):
- CAALFM_C304360WA (uncharacterized protein): enables, IBA
- CAALFM_C604370WA (uncharacterized protein): enables, IEA; IBA
- GEF2 (Gef2p): enables, IEA; IBA
